# syndromic X-linked intellectual disability 34

Organism: Caenorhabditis elegans
Source: Alliance of Genome Resources disease annotations
Evidence codes: IEA electronic annotation

A syndromic X-linked intellectual disability characterized by delayed psychomotor development, intellectual disability, impaired speech, dysmorphic facial features, and mild structural brain abnormalities, including thickening of the corpus callosum that has material basis in mutation in the NONO gene on chromosome Xq13.

Associated genes (1):
- nono-1 (NOPS domain-containing protein;RRM domain-containing protein): implicated via orthology, IEA based on NONO (Hsa)

Identifier: DOID:0060817
Synonyms: macrocephaly-intellectual disability-left ventricular non compaction syndrome; MENTAL RETARDATION, X-LINKED, SYNDROMIC, MIRCSOF-LANGOUET TYPE; MRXS34; MRXSML; syndromic X-linked intellectual developmental disorder 34; syndromic X-linked mental retardation 34
Parent terms: is a syndromic X-linked intellectual disability
